Transcription factor: ASCL1 (achaete-scute family bHLH transcription factor 1)
Species: Homo sapiens
Database: TFLink, small-scale evidence

Targets (7):
- CHRNA5 (cholinergic receptor nicotinic alpha 5 subunit): chromatin immunoprecipitation assay, inferred by curator [GTRD, TRRUST]; PMID 27924024, 29087512, 20124469
- IGF2 (insulin like growth factor 2): chromatin immunoprecipitation assay, inferred by curator [GTRD, TRRUST]; PMID 29087512, 20842449, 27924024
- PCSK6 (proprotein convertase subtilisin/kexin type 6): chromatin immunoprecipitation assay, electrophoretic mobility shift assay, inferred by curator [GTRD, HTRI, ReMap, TRRUST]; PMID 29126285, 11736660, 27924024, 29087512, 22900683
- CHRNA3 (cholinergic receptor nicotinic alpha 3 subunit): inferred by curator [TRRUST]; PMID 29087512, 20124469
- TPH1 (tryptophan hydroxylase 1): inferred by curator [TRRUST]; PMID 29087512, 19744316
- CHRNB4 (cholinergic receptor nicotinic beta 4 subunit): inferred by curator [TRRUST]; PMID 29087512, 20124469
- DKK1 (dickkopf Wnt signaling pathway inhibitor 1): inferred by curator [TRRUST]; PMID 29087512, 19744316
